Organism: Gallus gallus
Source: miRDB v6.0
Method: targets predicted by MirTarget, scored from 50 to 100; a score above 80 is most likely real

Predicted targets, score 80 to 90 (77):
ACACA, ACVR1C, AGA, AK2, AOC3, AP2B1, ARFGEF2, ARVCF, CADM3, CCDC39, CELF5, CHD2, CLCN3, CNBP, CNGA2, CNTN1, COG1, COG7, CUL2, DOT1L, EFR3B, EIF4G1, ELAVL2, ERBB4, F13A1,
FAH, FAM126A, FBXO44, GIP, GJD4, INTS6L, ISL1, KBTBD11, KBTBD2, KCNH6, KCNQ5, KIF5B, KLF4, LOC121106448, MAP3K13, MYBL1, NAA50, NKIRAS2, NOS2, NT5C1A, OTX1, PDAP1, PLCG2, RAB39B, RBFOX2,
RBM10, RGL4, RHOBTB2, RIMS3, RIMS4, RNF152, RPS6KA2, SBK3, SLC17A5, SRGAP2, SRPRB, SRPX2, SYT12, TAF4B, TBC1D14, TEAD3, TMEM74, TMPRSS3, TNRC18, TUSC5, VGLL2, VMA21, VWCE, WDR81, WNK2,
XKR6, YTHDC1

Predicted targets, score 90 to 100 (15):
ASH1L, ATRN, CLDN23, FAM20B, IL34, NOBOX, PIK3R2, PRIMPOL, RAB11FIP3, SOCS6, SRSF1, SSU72, TRAF3, TRIB2, UBAP2L

Transcript models since retired from RefSeq, score 80 or more (106):
NM_204907, XM_001234035, XM_004935875, XM_004937722, XM_004937723, XM_004937725, XM_004937731, XM_004943257, XM_015275159, XM_015275161, XM_015275164, XM_015275168, XM_015275169, XM_015276536, XM_015277145, XM_015277146, XM_015277955, XM_015277959, XM_015277961, XM_015277962, XM_015278139, XM_015278493, XM_015279767, XM_015279768, XM_015279771,
XM_015279772, XM_015279773, XM_015279774, XM_015280736, XM_015281434, XM_015281439, XM_015282737, XM_015283379, XM_015283791, XM_015284687, XM_015284688, XM_015284689, XM_015284690, XM_015285871, XM_015286013, XM_015286014, XM_015286093, XM_015286110, XM_015286112, XM_015286115, XM_015286116, XM_015286119, XM_015286120, XM_015287818, XM_015287823,
XM_015287962, XM_015287979, XM_015288009, XM_015288046, XM_015288060, XM_015288062, XM_015288065, XM_015288075, XM_015288085, XM_015288343, XM_015288401, XM_015288794, XM_015288799, XM_015288805, XM_015288813, XM_015289435, XM_015289621, XM_015289630, XM_015289636, XM_015289721, XM_015289883, XM_015289884, XM_015290281, XM_015291252, XM_015291472,
XM_015291475, XM_015291476, XM_015291477, XM_015291478, XM_015291479, XM_015291480, XM_015291481, XM_015291482, XM_015291483, XM_015291484, XM_015292281, XM_015292286, XM_015292292, XM_015292957, XM_015292959, XM_015292960, XM_015292961, XM_015294532, XM_015294536, XM_015295692, XM_015297154, XM_015297840, XM_015298758, XM_015299613, XM_015299730,
XM_015301230, XM_414166, XM_416546, XM_417224, XM_420019, XM_422275

microRNA: gga-miR-1759-3p
